# Leukemia_Bal05_36genes

Organism: Homo sapiens
Source: GeneSigDB
Tissue: Leukemia
Study organism: Human
Platform: Custom cDNA Array
Source paper: PMID 15896717, Table71

Table 7 Deregulation of cell cycle machinery in acutely HTLV-1 transformed cells

Genes (36):
BUB3, CCNB1, CCNB2, CCNC, CCND2, CCND3, CCNE1, CCNG1, CDC20, CDC25B, CDC45, CDK1, CDK2, CDK3, CDK4, CDK5, CDKN1A, CDKN1B, CDKN1C, CDKN2A, CETN3, CSK, DCTN1, DCTN2, DDIT3,
DYNC1H1, GADD45B, MAD1L1, MAD2L2, NUDC, PLK1, PPP1R15A, PRC1, PTTG1, RAN, SEPTIN7
